Syncope, Vasovagal
Homo sapiens, Harmonizome dataset HuGE Navigator Gene-Phenotype Associations

Set type: phenotype
Association: gene-phenotype associations by automated GWAS curation
Measurement: genetic association by text-mining

Genes (19):
- ACE (angiotensin I converting enzyme)
- ADRA1A (adrenoceptor alpha 1A)
- ADRB1 (adrenoceptor beta 1)
- ADRB2 (adrenoceptor beta 2)
- AGT (angiotensinogen)
- AGTR1 (angiotensin II receptor type 1)
- CHRM2 (cholinergic receptor muscarinic 2)
- DBH (dopamine beta-hydroxylase)
- EDN1 (endothelin 1)
- EDNRA (endothelin receptor type A)
- GNAS (GNAS complex locus)
- GNB1 (G protein subunit beta 1)
- GNB3 (G protein subunit beta 3)
- GNG2 (G protein subunit gamma 2)
- KCNJ3 (potassium inwardly rectifying channel subfamily J member 3)
- KCNJ5 (potassium inwardly rectifying channel subfamily J member 5)
- NOS3 (nitric oxide synthase 3)
- RGS2 (regulator of G protein signaling 2)
- SLC6A4 (solute carrier family 6 member 4)
